# complement activation

Organism: Xenopus laevis
Source: Gene Ontology annotations
Aspect: biological process
Evidence codes: IEA electronic annotation

Any process involved in the activation of any of the steps of the complement cascade, which allows for the direct killing of microbes, the disposal of immune complexes, and the regulation of other immune processes; the initial steps of complement activation involve one of three pathways, the classical pathway, the alternative pathway, and the lectin pathway, all of which lead to the terminal complement pathway.

Genes annotated directly: acts upstream of or within, IEA (8):
- c1s.L (complement C1s L homeolog)
- c2.L (complement C2 L homeolog)
- c8g.S (complement component 8, gamma polypeptide S homeolog)
- cfb.L (complement factor B L homeolog)
- cfb.S (complement factor B S homeolog)
- masp1.S (MBL associated serine protease 1 S homeolog)
- masp2.S (MBL associated serine protease 2 S homeolog)
- MGC130869.L (Putative ortholog of complement C1r subcomponent precursor (EC 3.4.21.41) (Complement component 1, r subcomponent), 1 of 1 L homeolog)

Further genes annotated to more specific terms (4):
fcn1.S, colec11.L, fcn1.L, c3.L

Identifier: GO:0006956
Synonyms: complement cascade; complement response
Parent terms: is a immune effector process; is a activation of immune response; is a humoral immune response
Child terms with annotated genes: complement activation, lectin pathway (4); complement activation, alternative pathway (1); complement activation, classical pathway (1); complement activation, GZMK pathway (1)
